# PMC9314400-41467 2022 31950 MOESM7 ESM.xlsx-SMC non-DM DEGs-Unnamed 0 DMPK

Organism: Homo sapiens
Source: Enrichr library Rummagene kinases
Set type: gene sets mined from supplementary tables of open-access papers
Resource: https://rummagene.com/

Genes (652):
A2M, ABCC9, ACADVL, ACAN, ACSL3, ACTA2, ACTB, ACTC1, ACTN1, ACTN4, ADI1, ADRA2A, AHNAK, AIF1L, AK1, AKAP1, AKAP13, AKAP6, ALDH1A1, ALDH2, AMIGO2, ANGPT1, ANGPT2, ANGPTL1, ANTXR2,
ANXA2, ANXA2P2, ANXA4, APOD, APOE, APOL6, AR, ARHGAP20, ARID5A, ARID5B, ARPC2, ARPC5, ATF3, ATP5PF, ATP6AP2, ATPAF1, AVPR1A, B2M, BCAM, BCL6, BGN, BIN1, BLVRB, BOC, BST2,
BTG2, C1QTNF1, C1QTNF7, C1R, C1RL, C1S, C3, CA3, CAB39L, CALD1, CALM2, CALM3, CAMK2G, CAMTA1, CAP2, CARHSP1, CASQ2, CAV1, CAV2, CAVIN2, CCDC3, CCDC71L, CCDC80, CCN1, CCN2,
CCND1, CCND2, CCNL1, CD151, CD34, CD44, CD46, CD63, CD74, CD81, CD82, CDC42EP3, CDK2AP2, CDKN1A, CEBPD, CFD, CFH, CITED2, CKB, CKMT2, CLIC4, CLIC5, CLMN, CLSTN2, CLTB,
CLU, CNN1, CNN3, CNTFR, COL14A1, COL18A1, COL1A1, COL1A2, COL23A1, COL3A1, COL4A1, COL6A1, COL6A3, COMMD6, COMP, COX6C, COXFA4L2, CPE, CPED1, CPM, CPNE2, CPNE3, CPQ, CRELD1, CRIM1,
CRIP1, CRIP2, CRTAP, CRYAB, CSAD, CSDC2, CSGALNACT1, CSNK1A1, CSPG4, CSRP1, CSRP2, CXCL12, CXXC5, CYB5A, CYBA, CYBRD1, CYP1B1, CYTIP, DAAM1, DBI, DCN, DDIT4, DENND2B, DES, DGKG,
DGKH, DHRS7, DKK3, DLX5, DMPK, DMTN, DNAJB4, DPT, DSTN, DUSP1, DYNLT1, ECRG4, EDIL3, EEF1B2, EEF1D, EFEMP1, EFHD1, EGFLAM, EIF4H, EMP1, EMP2, EMP3, ENDOD1, ENTPD1, EPAS1,
EPHA3, EPHX1, EPS8, ESAM, ETS2, EYA1, F10, FABP3, FAM107B, FAM114A1, FAM162B, FARP1, FAU, FBL, FBLN1, FBXO32, FCHSD2, FDFT1, FGF7, FGL2, FHL5, FIBIN, FILIP1, FILIP1L, FKBP4,
FKBP5, FLNA, FMOD, FOS, FOSB, FOXC1, FOXC2, FRMD4B, FRY, FRZB, FTL, GADD45A, GADD45B, GADD45G, GATD3, GGT5, GJA4, GLUL, GNA11, GNAS, GPNMB, GPRC5C, GPX3, GSN, GUCY1A1,
H4C1, H4C11, H4C12, H4C13, H4C14, H4C15, H4C16, H4C2, H4C3, H4C4, H4C5, H4C6, H4C8, H4C9, HACD4, HBA1, HBA2, HBB, HBD, HEXIM1, HGF, HIGD1A, HLA-DRA, HMCN2, HRC,
HSD17B6, HSDL2, HSPA1A, HSPA5, HSPB1, HSPB6, HSPG2, ID1, ID2, ID4, IER2, IER5L, IFITM2, IFITM3, IGFBP2, IGFBP3, IGFBP4, IGFBP5, IGFBP7, IGSF8, IL11RA, ILK, INTS6, IRAG1, IRF2BP2,
IRS2, ITGB1, ITIH3, ITIH5, ITM2B, JADE1, JAG1, JUN, JUNB, KCNA5, KCNAB1, KCNMB1, KCTD12, KLF6, KLF9, KLHL23, LAMA4, LAYN, LBH, LDB3, LDOC1, LGALS1, LGALS3, LINGO1, LOXL1,
LRP1, LRRC17, LRRFIP1, LRRFIP2, LSP1, LTBP1, LTBP4, LUM, MAF, MAF1, MAFB, MAGED2, MAMDC2, MAN1A1, MAN1C1, MAOB, MAP1B, MARCKS, MCAM, MCL1, MEF2C, MFAP5, MFGE8, MGLL, MGP,
MGST2, MIF, MINDY2, MLLT3, MMP2, MNDA, MPDZ, MRAP2, MRC2, MRPS6, MSRB3, MT-ATP6, MT-CO2, MT-CO3, MT-CYB, MT-ND1, MT-ND2, MT-ND3, MT-ND4, MT1X, MT2A, MTHFD2, MXI1, MXRA8, MYH11,
MYH9, MYL9, MYO1D, MYOC, MYOM2, MYOZ1, NACA, NAP1L1, NBEAL1, NDUFV2, NET1, NEXN, NFASC, NFIC, NFIX, NFKBIA, NIBAN1, NINJ1, NME4, NMRK2, NOP53, NPTN, NPY1R, NR3C1, NR4A1,
NRGN, NRTN, NTN4, NUDT4, OLFML2A, OSR1, OSR2, OSTN, PALLD, PBXIP1, PCBD1, PCBP2, PCDH7, PCOLCE, PCOLCE2, PDCL3, PDE4C, PDK4, PDLIM1, PDLIM3, PDLIM4, PDLIM5, PFDN5, PGAM2, PGM5,
PHGDH, PHLDA2, PINK1, PIP5K1B, PKIG, PKM, PLCE1, PLN, PLPP1, PLPP3, PLS3, PLTP, PNMA1, PNRC1, PODN, POLE4, PPFIBP1, PPP1CB, PPP1R12A, PPP1R12B, PPP1R14A, PPP1R14B, PPP1R15A, PPP1R3C, PPP2R2B,
PPP3CA, PRKAR2B, PROCR, PRPH, PRRX2, PSAP, PSMB9, PTEN, PTGDS, PTK2, PTN, PTP4A3, PYHIN1, RAB13, RACK1, RALY, RAMP1, RANBP3L, RARRES2, RASL11A, RASL12, RBM3, RBPMS2, RCAN2, RCN1,
RERG, RERGL, RGCC, RGS5, RGS7BP, RHEB, RILPL2, ROCK1, RORB, RPL10A, RPL11, RPL12, RPL13, RPL13A, RPL14, RPL15, RPL18, RPL18A, RPL19, RPL21, RPL22, RPL23A, RPL24, RPL26, RPL26L1,
RPL27, RPL27A, RPL28, RPL29, RPL3, RPL30, RPL32, RPL34, RPL35A, RPL36, RPL36A, RPL36AL, RPL37, RPL37A, RPL37AP8, RPL38, RPL39, RPL5, RPL7A, RPL9, RPLP0, RPLP0P6, RPLP1, RPLP2, RPS10,
RPS11, RPS12, RPS13, RPS14, RPS15, RPS15A, RPS16, RPS18, RPS19, RPS21, RPS23, RPS24, RPS25, RPS26, RPS26P11, RPS27, RPS27A, RPS28, RPS29, RPS3, RPS3A, RPS4X, RPS5, RPS6, RPS7,
RPS8, RPS9, RPSA, RPSA2, RRAGA, RRBP1, RSL1D1, RTN1, S100A10, S100A13, S100A4, S100A6, SASH1, SAT1, SCARA3, SCRG1, SELENBP1, SELENOP, SELENOW, SERBP1, SERPINI1, SESN3, SF1, SH3BGR, SH3BGRL,
SH3PXD2A, SIRAL2, SKAP2, SLC12A2, SLC25A4, SLC38A1, SLC38A2, SLC4A7, SLC5A3, SLC7A2, SLIT3, SLMAP, SLX9, SMTN, SNCG, SOD3, SORBS1, SORBS2, SORL1, SORT1, SOST, SPARCL1, SPON2, SPTBN1, SRSF7,
SRSF8, ST6GALNAC6, STARD4, STEAP4, SUSD2, SUSD5, SYNE2, SYNM, SYPL1, SYT1, TAGLN, TAGLN2, TBC1D1, TBX2, TCEAL1, TCEAL3, TCEAL5, TCF7L2, TGM2, THY1, TIPARP, TJP2, TLE5, TLN1, TMEM176A,
TMEM176B, TMEM181, TMEM204, TMEM38B, TMEM54, TMEM59L, TMSB10, TMSB4X, TMTC1, TNC, TNXA, TNXB, TOB2, TOMM7, TPD52L1, TPM1, TPM2, TPPP3, TPT1, TPT1P8, TRAPPC1, TRDN, TSC22D1, TSC22D3, TSPAN18,
TSPAN3, TSPAN4, TUBA1A, TUBA1C, TXNIP, UBA2, UBA52, UBC, UBE2B, UBE2H, VAMP5, VCAN, VIM, VWF, WFDC1, WFDC2, WSB1, WTIP, YPEL3, ZBTB16, ZCCHC24, ZEB2, ZFAND5, ZFHX3, ZFHX4,
ZFP36, ZFP36L2

Study: PMC9314400
